Organism: Aspergillus nidulans FGSC A4
Source: Gene Ontology annotations
Aspect: molecular function
Evidence codes: IBA biological aspect of ancestor; IEA electronic annotation

Genes annotated directly (1):
- ANIA_02998 (C-1-tetrahydrofolate synthase): enables, IBA; IEA

GO term: methenyltetrahydrofolate cyclohydrolase activity
Catalysis of the reaction: 5,10-methenyltetrahydrofolate + H2O = 10-formyltetrahydrofolate.
Identifier: GO:0004477
Synonyms: 5,10-methenyl-THF cyclohydrolase activity
Parent terms: is a cyclohydrolase activity
